Transcription factor: EGR3 (early growth response 3)
Species: Homo sapiens
Database: ChEA3 tissue library, endocrine glands
Content: genes co-expressed with the factor in samples of this tissue

Co-expressed genes (300):
SRF, FOSB, EGR2, CCN2, FOXJ1, JUND, ATF3, CIMAP1C, GBP1, RRAD, AGR3, BMP2, CSRNP1, MYADM, KLF6, TEKT1, IGHV3OR16-12, NR4A1, IGHV1-68, ERRFI1, HSPA1A, ARC, AC136616.3, CFAP126, TRIB1,
ZFP36, UBC, C6orf118, SOCS3, EMP1, PLEKHO2, ZBED2, ARL14, CCN1, ITPKC, MEF2D, CLDN4, TPPP3, RP11-96J19.1, GPR183, KDM6B, TPPP, PLAAT2, CCL8, BTG2, IRF6, IGHV3-22, FOXA2, EGR1, JUNB,
HNRNPA0, KLF5, KLF2, ST6GALNAC2, MIDN, SERTAD1, DUSP14, MLLT1, MAP3K14, CAPSL, HSPA1B, SMR3A, DUSP2, EGR4, SKI, METRNL, CPXM1, KCNA1, CLDN3, SF1, DRC1, RING1, TRIM69, MCL1, TCEAL2,
LTBP4, GPRC5A, NR4A2, BCAM, LBH, FBRS, PRDM2, IGHV1-67, TAPBPL, IGLV5-37, ZBTB4, ARID5A, CCL21, TRBV18, GRAMD2B, LRRC15, NFATC1, PBX2, TENT5B, ECRG4, PHF1, CSRP1, WFDC2, GNL1, IER2,
RIPK4, GGT7, NAP1L2, TRIM26, PPARD, RAI2, NCOA7, MEPCE, LMNA, TOB2, CCL2, SOX9, CD81, SLC25A25, CPE, SGMS2, ZFP36L2, PTP4A3, RAB11B, IGKV2-40, SELE, TP53BP2, CTSK, SERPING1, ODAD4,
GADD45A, SEMA4A, CST1, FBXL16, LMOD1, CDC50B, EHD4, FURIN, ANXA9, RBPMS, TEX261, ZMIZ2, BHLHE40, OLFML2A, ZBTB22, IGKV1D-35, VSIG2, HBEGF, JUP, VANGL2, PPP1R14C, UBALD1, TAMALIN, CLDN7, SDC2,
LINGO4, SLC16A11, BCL9, PEX6, IGHV3-63, HLA-E, FZD10, LINGO1, TNK1, RAB25, CNNM4, OSM, IGLV3-16, SLC38A10, LTBP3, SDF4, ZSCAN18, AC072052.7, EPCAM, LGR6, ANO1, TDRP, HSPA7, HNRNPH3, C1orf210,
BCL2L11, LY75, TES, UBXN10, DDAH2, RTL5, FOXP4, NCK2, F11R, NR4A3, COL23A1, SPINT2, MBD6, RXRB, FBXL14, TLE5, ASMTL, RAB11FIP3, GPRC5B, FAM8A1, CLSTN3, MMP9, ZBTB42, DNAJB2, FOLR1,
LHFPL1, USF2, NES, ATN1, MAPK15, MFN2, CH17-212P11.6, DDR1, RP13-766D20.1, DTX3, FHIP1B, TMEM125, MMP15, PRSS16, GPR27, BRD2, JUN, SFRP2, GPR107, CRIP1, TLE2, TRIM8, SULF2, APLNR, MOB3C,
BMP7, TRAF4, CDR2, AFAP1L2, WIPF1, SOD3, DYNLRB2, NEDD9, DUSP6, TAP1, GRIK5, CDS1, C4B_2, TPD52, MFAP4, DNALI1, ENSA, PRSS8, OS9, MYLIP, ADD1, AIF1L, OR2I1, IRF2BP2, NKX6-1,
CYGB, ISLR, RECQL5, ARVCF, KRTCAP3, SACK1H, RUSF1, PBXIP1, CTD-3116E22.6, SAT1, SLC22A17, AGPAT1, AEBP1, MFSD6L, ZNF750, RPL39P40, RIPOR1, KLK4, SCGB3A1, TSPAN1, ZER1, CDKN1A, DLL4, ACTG1, CTSZ,
CNN2, BDKRB2, OXGR1, PPP1R11, BCORL1, IGSF8, CFAP144P2, VPS37B, IGHV1-69, PTPRF, RP1-13D10.3, ISY1-RAB43, PCDHGB5, RNF19B, KCNQ5, SCN4B, VEGFC, LRIG1, WEE1, CIC, FOS, AC255361.1, PER1, PDIA3, MAFK
